Organism: Homo sapiens
Source: Harmonizome dataset DisGeNET Gene-Disease Associations
Set type: disease
Association: gene-disease associations curated from genetic association studies
Measurement: genetic association by data aggregation from genome-wide association and other genetic association studies

Genes (53):
ABCF2, ACAT1, AURKA, BAP1, BARD1, BCL2, BRCA1, BRCA2, CCDC54, CCN2, CCND1, CDC42SE2, CDKN1B, CDKN2A, CLDN3, CSF3, CTCFL, CTSL, EPHA2, ERBB2, FOLR1, FOXA2, HMGA1, HOXB9, HSPA8,
INHBA, KRAS, MBL2, MDH2, MSH2, NES, PDCD1, PDGFRA, PGR, PIK3CA, PIK3CB, PIK3CD, PIK3CG, PPP2R1A, PROM1, PTEN, PTK2, PTPA, RHOU, RNF26, SLC39A6, SMAD2, SMAD3, SPA17, STK11,
TP53, XRCC3, ZEB1

Gene list: Uterine Cancer
A female reproductive organ cancer that is located_in the uterus. (Human Disease Ontology, DOID_363)
Link: https://www.disgenet.org/browser/0/1/0/C0153567
